Factor: ceh-28 (Homeobox protein ceh-28)
Species: Caenorhabditis elegans
Database: ChIP-Atlas target genes
Method: ChIP-seq peaks within 1 kb of the transcription start site, averaged over public experiments; at most 1,000 genes are listed

Genes ranked by mean peak score (1000):
fbxb-58 rfip-2 tasp-1 rnf-113 K01G5.10 Y80D3A.8 C37A5.7 Y41D4A.6 clp-6 Y48E1C.1 Y48C3A.18 chkr-2 Y55F3AM.5 T27A8.7 ins-39 sydn-1 parp-1 rexd-1 C55C3.3 cox-5A B0524.5 B0524.2 Y18H1A.11 mdf-2 Y39E4A.1
Y22D7AL.9 set-16 drr-2 Y41C4A.21 C26H9A.3 Y71G12B.32 Y71G12B.2 Y39B6A.25 bet-2 R148.4 F54A3.5 josd-1 Y54F10BM.3 rpl-3 malt-1 ceh-38 rpc-11 spp-31 tln-1 mek-5 C37A2.8 pigw-1 T24D8.6 pir-2 Y48G1C.13
alkb-1 K08C9.2 K08C9.1 rpl-15 cdc-48.1 K11H12.8 K11H12.1 smi-1 Y80D4G.2 rpl-35 gmps-1 cap-2 mtm-3 tub-2 scm-1 Y71G12A.5 mboa-6 lgc-26 ZK1248.17 H41C03.3 rpl-18A cyc-2.1 Y17G9B.5 chd-7 nhr-49
Y37H2A.12 parn-2 F42G4.7 F58D5.5 gly-4 fars-2 F02E9.5 C06A1.6 nhr-92 ubc-26 sqv-2 C16A11.7 Y24D9B.1 scpl-3 swp-1 rpl-23 K07A3.3 C38C3.3 gei-4 let-70 klc-1 atg-7 serp-1.1 pen-2 Y57A10B.7
Y6B3B.9 BE0003N10.6 lin-1 frm-5.2 bet-1 eri-5 hsd-1 rps-16 mut-15 fib-1 trf-2 famp-1 eef-1A.2 clec-9 T11F8.5 mrps-35 Y51H4A.13 lep-2 C50E10.1 Y62E10A.3 Y18D10A.4 rom-4 egg-5 ZC506.1 ppm-2
spe-9 C17D12.5 siah-1 Y105C5A.1 F42G4.2 haf-4 wwp-1 icd-2 par-2 Y39B6A.43 vps-25 popl-4 madd-3 sec-15 C28G1.2 C55C3.8 M57.2 M57.1 toe-4 F39E9.14 ZK643.5 ZK643.2 ubc-25 W04B5.3 ins-13
zhp-4 pqn-70 ntl-2.1 egrh-3 spcs-3 K12H4.6 K12H4.5 K12H4.3 mog-4 mrpl-30 Y49E10.10 sre-50 snb-1 asp-17 R12E2.11 W09D6.4 shq-1 pcmd-1 dhhc-7 ska-3 rps-12 polg-1 tra-3 dld-1 nspg-9
zfp-3 Y57G11C.22 sulp-6 spig-7 eif-3.B eme-1 W09C5.12 mig-5 eat-16 cct-1 hsp-60 Y22D7AL.10 iff-2 F54C9.14 Y105C5A.1272 Y105C5A.1268 rpl-41.2 rpl-41.1 gnrr-1 par-6 mau-2 vha-15 algn-5 Y45G5AM.9 ubc-9
F29B9.5 rbm-25 nduv-3 W04D2.4 T28H10.1 F07H5.13 swsn-6 perm-3 rpl-11.2 rps-3A ifet-1 ZK616.8 ZK616.65 grk-1 F19C6.2 cccp-1 vha-11 prp-8 bath-42 D2062.5 D2062.4 egl-30 C53H9.4 vps-32.1 icd-1
C56C10.7 T28D6.6 unc-115 lin-36 eel-1 tag-340 nhl-2 Y57A10A.24 unc-16 sre-47 sec-61.G rps-28 Y41D4B.4 F32D8.7 F32D8.13 Y55F3BL.6 fbxa-75 F29B9.7 cct-8 Y55F3AR.2 Y25C1A.7 Y57G11C.8 let-526 Y39B6A.30 K08D8.6
K08D8.1 eelo-2 spk-1 rheb-1 B0464.9 ntl-11 sop-2 rsp-2 rsp-1 K05C4.7 orc-3 aha-1 C25A1.15 spe-48 mrps-28 spgt-1 mel-26 otub-2 F40E3.3 nduf-7 trp-2 tbc-10 casc-3 cpi-2 R01B10.3
K02A6.3 pqn-51 K11D12.14 cbp-1 mdt-26 ift-43 fut-3 elo-8 clc-23 ubq-1 pqn-27 mdt-6 Y57E12AL.6 Y57E12AL.1 lgg-2 Y54F10BM.12 T26A8.4 pdtf-1 hsp-90 C47E8.4 C47E8.11 rml-5 W09D6.1 ZK1098.12 K11D2.4
egl-3 wdr-23 unc-108 ddp-1 C15C6.3 puf-9 atat-2 rpl-12 lin-54 hat-1 M03C11.3 Y18H1A.4 tag-229 vha-8 cnk-1 C17H12.2 swsn-3 unc-69 unc-50 sas-7 ostf-4 pcf-11 wip-1 larp-1 Y18H1A.2
Y55F3BL.4 set-21 rpl-7A his-37 C50F4.6 mog-3 C09B7.2 zip-2 Y48A5A.3 uggt-1 chpf-1 mrpl-15 cnnm-2 R04E5.9 K08F11.1 plx-1 gpb-1 F44E5.17 adpr-1 W04E12.4 mdt-19 cox-6B apb-1 nduc-2 Y71H2AM.20
epn-1 spcs-2 mrg-1 skr-1 immp-2 Y55F3AM.9 ral-1 B0524.3 lin-9 vps-39 T08B6.4 F44E5.4 tos-1 rpl-22 ify-1 glr-6 Y38E10A.33 Y38E10A.24 Y38E10A.22 cyn-2 eif-3.C T28B8.1 Y105C5B.9 oaz-1 M04B2.4
E02H9.3 tba-1 cox-5B Y76B12C.4 Y53G8AM.8 set-6 C36B1.9 spc-1 W04C9.2 nrps-1 gpap-1 scpr-1 cmtr-1 R02F2.6 R02F2.5 F17E5.2 mig-38 F40F11.3 nfya-1 lsd-1 mai-2 B0546.4 set-23 hasp-2 Y62H9A.7
nhr-119 F23B2.7 vig-1 npr-23 Y39G10AR.11 Y57G11C.1130 B0286.1 sym-4 R06A10.5 ZK154.6 ZK154.5 epg-9 lin-23 F44E7.4 top-2 npp-3 drap-1 aagr-3 cec-2 rmif-2 Y104H12D.2 fzr-1 ZK484.6 Y8A9A.2 eor-1
cup-14 ndub-8 tba-2 C47B2.2 idhb-1 gldi-8 M02E1.1 rab-14 nipi-3 ZK1053.2 elk-2 gldi-2 F13H8.2 sco-1 C01F1.6 rml-4 col-104 atf-4 T04C10.11 unc-33 pqn-87 klc-2 unc-14 lsm-6 Y55B1AR.2
Y24D9A.6 F13E6.1 nhr-47 dnj-19 hsp-1 clec-196 zig-5 rbc-2 ndua-8 Y54F10AM.15 mec-6 K07B1.7 rps-19 hsr-9 ndk-1 cert-1 F59H6.15 tlf-1 cdk-8 fic-1 Y25C1A.8 tim-1 Y75B8A.23 nhr-1 ppm-1.A
lin-66 nra-2 lin-53 dys-1 C30G7.3 nrde-2 atad-3 Y39A1A.2 ets-6 Y54E2A.4 dpy-23 zwl-1 dot-1.1 plrg-1 sms-2 ubql-1 pdi-3 mrpl-55 tmem-131 smcr-8 ttc-7 rpa-2 fust-1 fbxa-221 H10E21.1
unc-85 tag-325 pfs-2 agl-1 daf-12 xnd-1 madf-11 lgg-1 wdr-37 Y47D3A.21 C53C11.4 nlp-4 hex-3 fbxb-85 tmie-1 F59C6.18 mrpl-40 attf-3 F54C4.4 B0348.10 H14E04.2 rps-20 ekl-4 nspb-7 C01G12.9
tbb-2 swsn-7 F08A8.8 cnb-1 F55C10.5 snf-10 Y39E4B.6 syd-2 F09E5.8 rps-24 mcrs-1 atp-1 Y45F3A.1 vha-12 unc-18 lin-59 meic-1 epg-7 zip-4 par-5 M117.3 snr-2 W08E3.4 mlh-1 rab-18
kbp-4 Y39A3B.1 eor-2 Y105E8A.20 csnk-1 nhr-48 bag-1 nosr-1 T11F8.12 lin-13 hrpu-2 npp-20 hxk-3 C34C12.8 K08A2.2 K04C1.2 C23H5.12 mrps-21 jmjd-1.2 akt-2 F29B9.11 Y61B8B.3 hlh-11 ham-3 gtf-2H3
gtf-2H4 chat-1 jtr-1 ain-2 Y77E11A.7 arr-1 epc-1 Y111B2A.12 ekl-5 cebp-1 atx-2 ecps-1 vha-3 T05A12.4 T05A12.3 K12C11.7 K12C11.6 ubc-14 gpi-1 ifg-1 M110.3 arf-6 Y116A8C.9 cyn-16 ubxn-3
spas-1 lgc-28 cpf-2 fbxl-2 bath-40 F53G12.9 F53G12.8 natc-3 lips-15 ceh-100 F28C10.3 Y59A8B.24 Y51H7C.9 prcc-1 C39E9.12 npp-14 cel-1 fbxc-19 fbxa-3 Y51B9A.5 ash-2 Y94H6A.7 jun-1 C16D2.1 kin-29
eef-2 din-1 clsp-1 hst-2 tbc-14 col-97 nsf-1 adr-1 ppk-2 R13A5.7 Y43F8B.2 C14A11.9 set-25 rbg-1 plp-2 W01D2.3 ftt-2 pif-1 selt-1.1 lam-1 ZK1098.3 W03F8.4 K10C3.4 rpn-3 hsp-110
Y37E11AL.2 wrt-5 pcn-1 pqn-39 cdk-5 hsp-3 C15H9.5 rgs-8.2 map-1 hrpf-1 gpc-2 vps-60 Y34D9A.8 F41E6.15 fubl-2 miz-1 C06B8.7 nhr-256 wapl-1 htz-1 rsd-3 rps-23 dpm-3 attf-5 Y1A5A.1
C36E8.6 F53C11.5 fkb-6 F31D4.2 met-1 gclm-1 ztf-3 nol-58 F32B5.7 rab-5 nmat-2 daf-3 ncs-2 Y23H5B.3 npp-18 spe-15 sdc-2 ogt-1 set-4 CC8.2 abcf-2 T27E9.2 phdh-1 asp-19 eef-1G
ctf-4 W06H8.6 R11.4 spt-5 bre-5 hal-3 Y47H10A.4 W02D3.4 W02D3.13 zip-11 Y87G2A.18 Y87G2A.1 T07A9.14 snrp-3 F20D12.12 nrd-1 eaf-1 dnj-13 Y71A12B.12 F54D5.9 hrpa-1 set-26 pyk-1 tsr-2 cox-4
dnj-9 Y71G12B.27 B0205.9 sma-9 rsl-24D1 unc-23 C18B12.4 hrpu-1 ubq-2 rsp-4 ndx-6 frg-1 ZK1010.2 rgs-8.1 prp-19 emb-1 K10D2.5 syx-5 rpl-37A bop-1 F55A11.1 dnbp-1 smr-1 C09E8.6 C09E8.1
tre-1 dad-1 srh-246 nfki-1 cpt-2 C08F8.9 pdi-6 R10F2.6 dnsn-1 C54G6.2 C24H12.4 hmgs-1 F25B4.4 ubc-6 aka-1 cey-1 B0303.4 Y62F5A.12 dhs-25 D1005.4 D1005.10 sma-3 daf-14 F36A2.7 tcab-1
apg-1 grh-1 math-33 erfa-3 dsh-2 phm-2 unc-32 pdhk-2 mrck-1 vps-2 tiar-2 strm-1 cic-1 D2030.2 kel-3 chk-2 eif-3.H C41D11.3 haf-3 F57A10.2 vps-22 C27F2.9 rpb-11 ife-3 Y20F4.8
W01G7.4 ptr-17 Y56A3A.33 ran-1 lsy-13 dkc-1 ttx-1 tag-281 sec-24.1 mcm-3AP fbxa-90 efl-1 Y94H6A.3 K08C9.9 lig-4 akap-17A clk-2 C07H6.2 fbxa-37 ife-2 cdk-7 atg-9 E01G4.3 F41H10.3 rpoa-1
M02F4.2 pabp-2 marc-3 vps-72 C17E4.11 rbd-1 T23F6.3 clu-1 prp-40 supr-1 dnj-28 gob-1 glit-1 dnj-14 cept-2 tmem-107 rps-26 unc-84 srz-32 ears-2 uncp-18 cls-2 R107.5 Y17G7B.8 czw-1
imp-2 enpl-1 myrf-1 F21C10.10 F13C5.2 egl-21 W05H9.4 egl-44 spr-4 nduf-11 K07E3.4 ubxn-2 rps-15A polh-1 F53A3.7 imb-3 cap-1 D2024.5 D2024.4 mgrn-1 aakg-5 cgh-1 T26G10.1 C27C12.4 C27C12.1
C07H6.9 ccar-1 sri-5 rsr-1 sup-17 fahd-1 ZK688.5 wrm-1 syx-7 smu-1 cyp-33E2 F42A9.17 prp-31 mat-1 Y69A2AR.23 str-52 srbc-20 F08G2.5 htp-1 crls-1 bra-2 F23H11.5 pqn-59 skp-1 C35E7.4
C35E7.12 phip-1 cids-2 acdh-7 ani-1 C09G1.2 rme-4 trap-2 ile-2 F48G7.4 tomm-22 evl-14 dcn-1 azin-1 eef-1B.1 aco-2 tag-353 cup-2 isw-1 Y34D9A.7 C06A6.2 Y48G10A.2 T13G4.4 F42A10.9 aps-2
lelo-2 snr-4 sec-3 tbb-1 rib-2 gtsf-1 rfc-4 eef-1A.1 grld-1 cox-6C F56C9.10 nhr-57 sql-1 citk-1 clp-7 slrp-1 smg-8 pqn-20 rplp-2.1 etfm-1 eat-6 unc-76 frm-10 clp-3 wve-1
sqd-1 lin-28 R06C1.4 mrps-7 Y57G11C.3 trpp-11 snt-2 rps-29 K01A11.1 vps-50 che-13 cey-4 pfd-1 F01G4.6 rps-15 F36A2.9 C09E9.1 hsp-12.3 F38E11.9 ech-3 epg-8 mrpl-28 efr-3 sucl-1 ahsa-1
F48C1.3 C01G10.7 trap-3 sec-61.B mob-2 sup-36 D1046.16 ddx-17 aip-1 Y62H9A.9 usp-4 ztf-7 nhr-131 gad-1 erfa-1 simr-1 Y48G8AR.3 Y48G8AR.2 C06A5.3 rab-7 mex-1 ckr-2 W03C9.5 Y105E8A.14 sap-140
